# GO0008150 biological process

Organism: Mus musculus
Source: miEAA, miRWalk GO mature

microRNAs (38):
- mmu-let-7b-5p
- mmu-let-7e-5p
- mmu-miR-106a-5p
- mmu-miR-122-5p
- mmu-miR-124-3p
- mmu-miR-125a-5p
- mmu-miR-125b-5p
- mmu-miR-136-5p
- mmu-miR-140-5p
- mmu-miR-146b-5p
- mmu-miR-149-5p
- mmu-miR-155-5p
- mmu-miR-15a-5p
- mmu-miR-17-5p
- mmu-miR-181a-5p
- mmu-miR-181b-5p
- mmu-miR-190a-5p
- mmu-miR-191-5p
- mmu-miR-19b-3p
- mmu-miR-20b-5p
- mmu-miR-223-3p
- mmu-miR-24-3p
- mmu-miR-26a-5p
- mmu-miR-290a-3p
- mmu-miR-297a-5p
- mmu-miR-301b-3p
- mmu-miR-30e-5p
- mmu-miR-324-3p
- mmu-miR-340-5p
- mmu-miR-34b-5p
- mmu-miR-362-5p
- mmu-miR-425-5p
- mmu-miR-451a
- mmu-miR-483-3p
- mmu-miR-541-5p
- mmu-miR-758-3p
- mmu-miR-7b-5p
- mmu-miR-9-5p
